Organism: Mus musculus
Source: DIANA-TarBase v9

Targets supported by HITS-CLIP (1):
Zmiz1

microRNA: mmu-miR-6990-3p
